developmental and epileptic encephalopathy 43
Xenopus laevis, Alliance of Genome Resources disease annotations

A developmental and epileptic encephalopathy characterized by onset in the first year of life of seizures, global developmental delay, and mild to moderate intellectual disability that has material basis in heterozygous mutation in the GABRB3 gene on chromosome 15q11.

Identifier: DOID:0080447
Synonyms: DEE43; early infantile epileptic encephalopathy 43; EIEE43
Parent terms: is a early infantile epileptic encephalopathy; is a autosomal dominant disease; is a developmental and epileptic encephalopathy
Evidence codes: IEA electronic annotation

Associated genes (2):
- gabrb3.S (gamma-aminobutyric acid (GABA) A receptor, beta 3 S homeolog): implicated via orthology, IEA based on GABRB3 (Hsa)
- gabrb3.L (gamma-aminobutyric acid (GABA) A receptor, beta 3 L homeolog): implicated via orthology, IEA based on GABRB3 (Hsa)
